Pasteurella multocida subsp. multocida str. Pm70: curated Gene Ontology annotations
Source: UniProt-GOA
Evidence codes: EXP inferred from experiment; IDA direct assay; IPI physical interaction; ISS sequence or structural similarity

23S rRNA pseudouridine(1911/1915/1917) synthase activity (molecular function, GO:0160140)
- rluD (Ribosomal large subunit pseudouridine synthase D): enables, ISS

23S rRNA pseudouridine(746) synthase activity (molecular function, GO:0160142)
- rluA (Dual-specificity RNA pseudouridine synthase RluA): enables, ISS

3'-5' DNA helicase activity (molecular function, GO:0043138)
- recQ (ATP-dependent DNA helicase RecQ): enables, ISS
- recG (ATP-dependent DNA helicase RecG): enables, ISS

4-hydroxythreonine-4-phosphate dehydrogenase activity (molecular function, GO:0050570)
- PM1650 (Putative 4-hydroxythreonine-4-phosphate dehydrogenase): enables, ISS

5'-3' DNA helicase activity (molecular function, GO:0043139)
- dnaB (Replicative DNA helicase DnaB): enables, ISS

ATP hydrolysis activity (molecular function, GO:0016887)
- dnaB: enables, ISS
- recQ: enables, ISS
- recG: enables, ISS

D-glycero-beta-D-manno-heptose 1,7-bisphosphate 7-phosphatase activity (molecular function, GO:0034200)
- gmhB (D-glycero-beta-D-manno-heptose-1,7-bisphosphate 7-phosphatase): enables, ISS

glutamine synthetase activity (molecular function, GO:0004356)
- glnA (Glutamine synthetase): enables, ISS

glycerol kinase activity (molecular function, GO:0004370)
- glpK (Glycerol kinase): enables, ISS

glycyl-radical enzyme activating activity (molecular function, GO:0043364)
- nrdG (Anaerobic ribonucleoside-triphosphate reductase-activating protein): enables, ISS

inositol monophosphate phosphatase activity (molecular function, GO:0052834)
- suhB (Nus factor SuhB): enables, ISS

magnesium ion binding (molecular function, GO:0000287)
- gmhB: enables, ISS
- wecA (Undecaprenyl-phosphate alpha-N-acetylglucosaminyl 1-phosphate transferase): enables, ISS

manganese ion binding (molecular function, GO:0030145)
- wecA: enables, ISS

peptidyl-prolyl cis-trans isomerase activity (molecular function, GO:0003755)
- slyD (FKBP-type peptidyl-prolyl cis-trans isomerase SlyD): enables, IDA PMID:16388577

phosphotransferase activity, for other substituted phosphate groups (molecular function, GO:0016780)
- wecA: enables, ISS

protein binding (molecular function, GO:0005515)
- PM1665 (Uncharacterized protein YbaV): enables, IPI with UniProtKB:P02751 PMID:18160478

protein-N(PI)-phosphohistidine-sucrose phosphotransferase system transporter activity (molecular function, GO:0022878)
- scrA (PTS system sucrose-specific EIIBC component): enables, ISS

tRNA pseudouridine(32) synthase activity (molecular function, GO:0160151)
- rluA: enables, ISS

transaldolase activity (molecular function, GO:0004801)
- talA (Transaldolase A): enables, ISS
- talB (Transaldolase B): enables, ISS

zinc ion binding (molecular function, GO:0008270)
- gmhB: enables, ISS

L-threonine metabolic process (biological process, GO:0006566)
- ilvA (L-threonine dehydratase biosynthetic IlvA): involved in, ISS

cell wall macromolecule biosynthetic process (biological process, GO:0044038)
- wecA: involved in, ISS

cell wall organization (biological process, GO:0071555)
- wecA: involved in, ISS

glycerol metabolic process (biological process, GO:0006071)
- glpK: involved in, ISS

lipopolysaccharide biosynthetic process (biological process, GO:0009103)
- wecA: involved in, ISS

positive regulation of DNA-templated transcription (biological process, GO:0045893)
- fis (DNA-binding protein Fis): involved in, EXP PMID:20140235

protein refolding (biological process, GO:0042026)
- slyD: involved in, IDA PMID:16388577

Gram-negative-bacterium-type cell wall (cellular component, GO:0009276)
- wecA: located in, ISS

cell outer membrane (cellular component, GO:0009279)
- PM1514 (Outer membrane lipoprotein PM1514): located in, EXP PMID:28620585

cell surface (cellular component, GO:0009986)
- PM1665: located in, IDA PMID:18160478
- PM1514: located in, EXP PMID:28620585

cytoplasm (cellular component, GO:0005737)
- PM1650: located in, ISS
- suhB: located in, ISS
- glnA: located in, ISS
- rluD: located in, ISS
- sdhE (FAD assembly factor SdhE): located in, ISS
- nrdG: located in, ISS

plasma membrane (cellular component, GO:0005886)
- mtlA (PTS system mannitol-specific EIICBA component): located in, ISS
- uraA (Probable uracil permease): located in, ISS
- corA (Magnesium transport protein CorA): located in, ISS
